Organism: Mus musculus
Source: Gene Ontology annotations
Aspect: biological process
Evidence codes: IC inferred by curator; IEA electronic annotation; IMP mutant phenotype; ISO sequence orthology; ISS sequence or structural similarity

Genes annotated directly (14):
- Atm (ataxia telangiectasia mutated): acts upstream of or within, IMP PMID:8843194
- Ereg (epiregulin): involved in, ISS; ISO; IEA
- Hsf1 (heat shock factor 1): acts upstream of or within, IMP (occurs in oocyte) PMID:21690297
- Marf1 (meiosis regulator and mRNA stability 1): involved in, IMP PMID:22442484
- Ncaph (non-SMC condensin I complex, subunit H): involved in, IMP (occurs in oocyte; occurs in ovary) PMID:25961503
- Ncaph2 (non-SMC condensin II complex, subunit H2): involved in, IMP (occurs in oocyte; occurs in ovary) PMID:25961503
- Plk1 (polo like kinase 1): involved in, IEA
- Ppp2r1a (protein phosphatase 2, regulatory subunit A, alpha): acts upstream of or within, IMP PMID:24899574
- Rbm46 (RNA binding motif protein 46): involved in, IMP PMID:36726756
- Sgo2a (shugoshin 2A): acts upstream of or within, IMP PMID:18765791
- Spin1 (spindlin 1): acts upstream of or within, IC PMID:9053325; IC PMID:9590541
- Sycp2 (synaptonemal complex protein 2): acts upstream of or within, IMP PMID:16717126
- Top2a (topoisomerase (DNA) II alpha): involved in, IMP (occurs in oocyte; occurs in ovary) PMID:25961503
- Wee2 (WEE1 homolog 2 (S. pombe)): involved in, IMP PMID:16169490

Further genes annotated to more specific terms (37):
Aurka, Brme1, Ccnb2, Cdc25b, Cenpe, Cenpv, Dazl, Dcaf13, Ddb1, Dmc1, Fbxo5, Fmn2, Hsf2bp, Mastl, Mei1, Meikin, Meiob, Meioc, Mlh1, Mlh3, Ndc80, Orc4, Pten, Septin1, Ska1,
Ska2, Ska3, Spire1, Spire2, Sycp3, Trim75, Trip13, Ttk, Ubb, Wapl, Washc1, Washc5

GO term: female meiotic nuclear division
A cell cycle process by which the cell nucleus divides as part of a meiotic cell cycle in the female germline.
Identifier: GO:0007143
Parent terms: is a meiotic nuclear division; part of female gamete generation
Child terms with annotated genes: spindle assembly involved in female meiosis (13); female meiosis I (15); female meiosis II (2); female meiosis chromosome segregation (8); polar body extrusion after meiotic divisions (9)
